Organism: Rattus norvegicus
Source: miEAA, miRBase Seed family mature

microRNAs (1):
rno-miR-27b-5p

microRNA set: GAGCUUA
